Organism: Homo sapiens
Source: Probes & Drugs

Targets (9):
- ALDH1A1 (aldehyde dehydrogenase 1 family member A1): biochemical pActivity 4.4
- HSD17B10 (hydroxysteroid 17-beta dehydrogenase 10): biochemical pActivity 4.45
- KDM4E (lysine demethylase 4E): biochemical pActivity 4.5
- NPC1 (NPC intracellular cholesterol transporter 1): biochemical pActivity 6.0
- RAB9A (RAB9A, member RAS oncogene family): biochemical pActivity 5.8
- RORC (RAR related orphan receptor C): biochemical pActivity 4.75
- SMN1 (survival of motor neuron 1, telomeric): biochemical pActivity 5.45
- TP53 (tumor protein p53): biochemical pActivity 5.25
- TSHR (thyroid stimulating hormone receptor): biochemical pActivity 4.5

Compound: WAY-624605
